Organism: Danio rerio
Source: Gene Ontology annotations
Aspect: biological process
Evidence codes: IEA electronic annotation; IMP mutant phenotype

Genes annotated directly (1):
- rad52 (RAD52 homolog, DNA repair protein): acts upstream of or within, IMP PMID:23021549 | involved in, IEA

Further genes annotated to more specific terms (3):
helq, rbbp8, rbbp8nl

GO term: double-strand break repair via single-strand annealing
Repair of a DSB made between two repeated sequences oriented in the same direction occurs primarily by the single strand annealing pathway. The ends of the break are processed by a 5' to 3' exonuclease, exposing complementary single-strand regions of the direct repeats that can anneal, resulting in a deletion of the unique DNA between the direct repeats.
Identifier: GO:0045002
Parent terms: is a double-strand break repair
Child terms with annotated genes: DNA double-strand break processing involved in repair via single-strand annealing (4)
